# siRNA-mediated heterochromatin formation

Organism: Dictyostelium discoideum
Source: Gene Ontology annotations
Aspect: biological process
Evidence codes: IBA biological aspect of ancestor

The formation of heterochromatin into a heterochromatin domain by a process mediated by a small interfering siRNA.

Genes annotated directly (1):
- DDB_G0284153 (hypothetical protein): involved in, IBA

Identifier: GO:0141194
Parent terms: is a regulatory ncRNA-mediated heterochromatin formation
